Organism: Drosophila melanogaster
Source: FlyBase gene groups

Members (3):
- ste24a (prenyl protease type I)
- ste24b (ste24b prenyl protease type I)
- ste24c (ste24c prenyl protease type I)

Gene group: Ste24 metalloendopeptidases (STE24)
Identifier: FBgg0001416
Parent terms: subgroup of Metallopeptidases (MPEPT); subgroup of Peptidase family m48 (M48)
